NAD+ kinase activity
Escherichia coli K-12, Gene Ontology annotations

Catalysis of the reaction: ATP + NAD+ = ADP + H+ + NADP+.

Identifier: GO:0003951
Synonyms: NAD kinase activity
Parent terms: is a kinase activity; is a phosphotransferase activity, alcohol group as acceptor
Aspect: molecular function
Evidence codes: IBA biological aspect of ancestor; IDA direct assay; IEA electronic annotation

Genes annotated directly (1):
- nadK (NAD kinase): enables, IDA PMID:11488932; IEA; IBA
